microRNA set: GO0071156 regulation of cell cycle arrest
Species: Homo sapiens
Database: miEAA, miRWalk GO mature

microRNAs (14):
hsa-miR-124-3p, hsa-miR-1296-5p, hsa-miR-134-5p, hsa-miR-149-5p, hsa-miR-155-5p, hsa-miR-184, hsa-miR-186-5p, hsa-miR-21-5p, hsa-miR-26b-5p, hsa-miR-30a-5p, hsa-miR-423-3p, hsa-miR-708-5p, hsa-miR-744-5p, hsa-miR-877-3p
